# SATB2 (SATB homeobox 2)

Organism: Homo sapiens
Source: ChEA3 tissue library, endocrine glands
Content: genes co-expressed with the factor in samples of this tissue

Co-expressed genes (300):
CEP72, YOD1, TRIO, LRRC8E, SERTAD2, TMED7-TICAM2, IQCJ-SCHIP1, RP11-288C17.1, RP11-529K1.3, GPR176, FGF2, RAB3B, URB2, PAQR3, ENTPD7, ZNF670, ZNF281, ADORA2B, HS3ST3A1, AC093616.4, CBARP, GDI2P2, BNC1, ANKRD33B, CBL,
TOR1B, LA16C-60H5.7, SH2D5, UCN2, MAFG, ZSWIM6, HRH1, LRFN4, MAP3K9, GJC1, RP11-551G24.2, CLIC4, HEATR1, UBE2W, GULP1, TMPRSS15, OSBPL8, TBK1, KRT8P39, RASSF8, TXLNG, FIBCD1, RPSAP52, CEP295NL, SRGAP2D,
WSCD1, HCN2, SNX18P14, EIF5A2, SRFBP1, GAS2L3, ELK1, CDK5R1, KITLG, ACTR5, ABHD2, CDC25C, UTP20, ANKRD50, DDI2, SLC16A1, MID1, ULBP2, TAF4B, HNRNPA1P49, RPL18AP3, TOX2, PLPP4, NAP1L4P1, TAF5,
TGIF2-RAB5IF, ADNP2, NBPF20, CCNT1, NAA11, NFIL3, POLR3D, FTH1P15, DDX21, MCTP1, ZBTB6, ZNF280A, TNFSF9, ZNF697, ATG12, SLCO1B3, NEMP1, ZNF322P1, TSC22D2, CH17-260O16.1, MYEOV, MPP3, NOC2L, ADAMTS6, ADGRL4,
TAF4, EIF3FP1, RBM44, DUSP10, RACGAP1, LRP12, CNTF, KPNA4, E2F7, LVRN, TP53TG5, CCDC18, HMGA1P1, WDCP, HTN3, GLIPR1, ZNF628, LHX1, LCORL, FIGN, YTHDF1, IL13RA2, ADAM20P3, FRMD6, ZNF695,
PLEKHM2, FASTKD5, FKBP15, ZNF600, PALM2AKAP2, PTBP3, NF1P6, SNAPC1, RTTN, MAGEB2, RP11-529H22.1, AL109923.1, DLX2, RP11-568G11.4, SENP1, GNA13, PATL1, KTI12, LSM12, ZNF207, CTAG2, SRP72P2, FEM1C, SERPINB7, TSSK3,
MAPK6, ASAP1, COLEC10, BACH1, XRCC4, UBE2S, SASS6, GLI3, SLC6A15, DEPDC7, NOC3L, COX6A1P2, SQSTM1, MEX3B, UBA6, SIRT1, CDCP1, CBX5P1, MED21, OTUD3, FNIP1, FOXD1, FGF5, RP11-603J24.9, SLC35F2,
POLR3G, RP11-320L11.2, KRT8P46, CTB-75G16.1, SLC4A7, GEM, ERCC6L, NCOA3, LRRC37A15P, ZBED6, TICRR, KRT79, AC068491.3, GAD2, CHD1, ZNF805, RBM12, SDE2, DKK1, KLF7, DNA2, PMAIP1, RP11-59K5.1, RP11-397P13.6, UBQLN1,
MOSPD1, RP11-30L15.4, LINC00431, RP5-1049G16.4, AGPAT4, ZBTB43, TEX10, TRIM25, PTPN14, SERPINB8, SLCO4A1, QSOX2, ZNF80, IL24, PLAGL2, RP11-536L3.4, MED1, PPP2R3A, PLK2, CSAG2, RP1-315G1.1, PID1, RPL41P2, RP11-544O24.2, ABHD5,
EPG5, LHFPL2, ACER3, ZSCAN20, ZNF35, RELT, FJX1, HNRNPA3P9, CTD-2010I16.1, CATSPER1, COL7A1, KCTD5, AC243687.1, AC133644.3, KCTD9, ETF1, NOCT, UTP25, TMPRSS11F, CTD-2083E4.5, B3GNT5, KCTD4, VENTXP3, RP11-496I2.5, TATDN1P1,
PWWP2A, MMP13, HNRNPA1P68, CTU1, EPHA2, DIAPH3, GRAMD4P7, RP11-315D16.2, MAPK6P3, SH3GL3, DNMT3B, CYP4F11, RP3-468K18.6, CSN1S1, FBXO30, CELF1, MMP3, KIRREL1, SEMA3C, ELF4, PLK4, IPO7, CDCA5, RPS20P15, BEND4,
STX1A, SACK1D, SPANXD, DEPDC1, AC004945.1, COL12A1, DDX43P1, MTMR2, SPANXC, RRAGC, RP11-123N4.4, MAGEB1, BMS1P22, SMCR8, RP11-18B3.2, RPRD1B, RP11-156P1.2, AC008522.1, GABRQ, STX3, CPA4, SPRTN, NUP153, NBPF25P, SPANXA1
